phosphatidylinositol N-acetylglucosaminyltransferase activity
Drosophila melanogaster, Gene Ontology annotations

Catalysis of the reaction: UDP-N-acetyl-D-glucosamine + phosphatidylinositol = UDP + N-acetyl-D-glucosaminylphosphatidylinositol.

Identifier: GO:0017176
Parent terms: is a acetylglucosaminyltransferase activity
Aspect: molecular function
Evidence codes: IBA biological aspect of ancestor; IEA electronic annotation; ISS sequence or structural similarity; NAS non-traceable author statement

Genes annotated directly (1):
- PIG-A (Phosphatidylinositol glycan anchor biosynthesis class A): enables, IEA; ISS; IBA

Complexes and other annotated entities (1):
- Glycosylphosphatidylinositol-N-acetylglucosaminyltransferase complex: enables, NAS PMID:29484956
